Organism: Homo sapiens
Source: Harmonizome dataset COMPARTMENTS Curated Protein Localization Evidence Scores
Set type: cellular component
Association: protein-cellular component associations by integrating evidence from manual literature curation
Measurement: association by literature curation

Genes (35):
APP, GPER1, GRM7, SYNDIG1, CNIH3, CNIH2, CRIPT, CTNNB1, PSEN1, PSEN2, PRKAR2B, GIPC1, MAP2, CACNA1C, HOMER1, SEZ6, ILK, LZTS1, SLC12A5, FMR1, LPAR1, SYNGAP1, CHRNA7, FLNA, JPH4,
DLG3, GSK3B, KIRREL1, INPP5J, CHRFAM7A, HTR2A, GRM4, GRM5, PREX1, ARHGEF2

Gene set: dendritic shaft
Cylindric portion of the dendrite, directly stemming from the perikaryon, and carrying the dendritic spines. (Gene Ontology, GO_0043198)
